cardiovascular system
Homo sapiens, TISSUES (Jensen lab), knowledge channel; confidence from 1 to 5

The system of heart and blood vessels.

Identifier: BTO:0000088
Parent terms: part of whole body
Child terms with annotated genes: heart (694); pericardium (48); vascular system (295)
Aspect: BrendaTissueOBO

Genes annotated directly: confidence 4, UniProtKB-RC (901):
A2M, AADAC, ABCC8, ABCF3, ABHD18, ABI1, ABLIM1, ABLIM2, ABLIM3, ABRA, ACACB, ACADM, ACE, ACE2, ACOT11, ACYP2, ADAMTS1, ADCY5, ADCY9, ADD2, ADGRG6, ADH1A, ADH1B, ADORA1, ADORA3,
ADPGK, ADRA1A, ADRB2, ADSS1, AEBP1, AFM, AFP, AGAP1, AGAP2, AGAP3, AGER, AHCTF1, AK9, AKAP12, AKT1S1, ALB, ALPK2, AMD1, AMPD1, AMT, ANGPT2, ANGPT4, ANGPTL1, ANGPTL2, ANGPTL4,
ANGPTL5, ANKAR, ANKRD2, ANP32E, ANTXR2, ANXA2, AP2M1, AP3B1, AP3D1, AP4E1, APAF1, APBB2, APCDD1L, APOA1, APOBEC2, APOL2, APOL3, APP, APRG1, ARHGAP17, ARHGAP26, ARID2, ARL1, ARL14EP, ARL4A,
ARMCX1, ARNT, ARSK, ASPH, ASPN, ASPSCR1, ATG4C, ATP13A3, ATP2B4, ATP5F1A, ATP5F1C, ATP5IF1, ATP5PO, ATP6AP2, ATP6V1D, ATP6V1H, ATP7A, ATRIP, BATF2, BCAR3, BCAT2, BCO2, BDH1, BMAL2, BPGM,
BPI, BRWD1, BTD, BZW2, C14orf180, C1GALT1C1, C1QTNF3, CA3, CACNA1C, CACNA1H, CACNB1, CACNB2, CALCRL, CALD1, CAMK2D, CAMTA1, CASQ1, CASQ2, CASZ1, CAVIN4, CBY1, CCDC141, CCDC47, CCL13, CCL18,
CCL23, CCL28, CCN2, CCT7, CD109, CD163L1, CD320, CD34, CD74, CD8A, CDC42EP2, CDC42EP3, CDC50B, CDC5L, CDCA8, CDH13, CDH5, CDK20, CDK5RAP3, CDKL3, CELF2, CEP152, CES1, CFLAR, CH25H,
CHCHD7, CHMP3, CHORDC1, CHPT1, CHRND, CHST1, CHST2, CHUK, CKMT2, CLCN2, CLCN3, CLCN5, CLCN6, CLEC11A, CMA1, CNN1, CNN2, CNOT2, COG6, COL5A3, COMMD6, COPB1, COQ5, COQ6, COQ9,
CORIN, COX4I1, COX5A, COX7A1, COX7A2, COX7B, COX7C, COX8A, CPEB1, CPQ, CPSF6, CPT1B, CREM, CRIP1, CRIP2, CRISPLD1, CRNKL1, CRYAB, CRYGS, CS, CSGALNACT2, CSRNP2, CSRP2, CSRP3, CSTF2T,
CTF1, CTHRC1, CTNNBL1, CXCL12, CXCL17, CXCR3, CYCS, CYGB, CYP26B1, CYP4X1, CYYR1, DAND5, DARS1, DCAF16, DCAF6, DCBLD2, DDR2, DECR1, DEFA4, DENND1A, DENR, DEPTOR, DGCR8, DGKE, DGKZ,
DHRS9, DIAPH1, DIMT1, DISC1, DLD, DMC1, DMPK, DNAJB6, DNAJC13, DNASE1L1, DOCK5, DPF2, DPF3, DPP8, DROSHA, DTNA, DYNC1LI1, E2F6, ECE1, ECSCR, EDAR, EFHD1, EGLN1, EGLN3, EIF1AY,
EIF2A, EIF3K, EIF3L, EIF3M, EIF4A1, EIF4A3, ELOA, ELP5, EMCN, ENOPH1, ENSA, EPB41L2, ERF, ERGIC2, ERN1, ESM1, ESRRB, ESS2, EVC, EXO5, F13B, FABP3, FADD, FAM9C, FAR2,
FBN2, FBXO7, FBXO9, FDFT1, FGA, FGD6, FGF12, FGF5, FHL1, FHL2, FIBP, FKBP1B, FKBP5, FLNB, FLNC, FN1, FOCAD, FOSL1, FOSL2, FOXD4, FOXD4L1, FPR2, FUZ, FXYD1, FYCO1,
FZD4, G3BP1, GAPDH, GAS2, GATA2, GATA4, GATA6, GCNA, GET1, GFM2, GGA1, GGA3, GGPS1, GHRL, GIMAP4, GJA1, GLB1L2, GLRB, GLT8D1, GMEB1, GNAS, GNPDA2, GNS, GP1BA, GPAA1,
GPAT2, GPBP1, GPR84, GPR87, GPRASP1, GRHPR, GSTA4, GSTM1, HADHB, HAND1, HAX1, HCN2, HCN4, HDAC8, HDX, HECW2, HERC6, HERPUD1, HEXIM1, HEY2, HHATL, HHIP, HIF3A, HILPDA, HM13,
HMG20B, HOPX, HPSE2, HSDL2, HSF4, HSP90AA1, HSPA4L, HSPB3, HSPB7, HSPBP1, HSPD1, HTR4, HTRA3, HYOU1, ICAM2, ICE2, IDH2, IDH3A, IDH3B, IDH3G, IDS, IFITM3, IFT70B, IKBKB, IL15,
IL33, INPP5F, INPP5J, INTS4, IRAK2, ISCU, ISM2, ITGA11, ITGA2, ITGA7, ITGAV, ITGB1, ITGB1BP2, ITPR2, IVD, JAG1, JAG2, JAM2, KAT8, KCNA4, KCNA5, KCNA7, KCNAB1, KCND1, KCND3,
KCNE2, KCNE4, KCNE5, KCNH2, KCNIP2, KCNJ12, KCNJ2, KCNJ5, KCNK2, KCNK3, KCNMA1, KCNMB1, KCNN2, KCNQ1, KCTD10, KDSR, KIF20A, KIF7, KLF6, KLF7, KLHDC1, KLHL40, LAMC1, LANCL3, LAS1L,
LDAF1, LGMN, LHPP, LIN37, LIN9, LINC02905, LIPG, LMBRD1, LMOD3, LPAR6, LRP10, LRR1, LRRC10, LRRC25, LRRFIP1, LTAP1, LTBP4, MAP2, MAP2K7, MAP4, MAP7D1, MAPK12, MAPKAPK3, MAT2B, MAVS,
MB, MCAM, MCCC1, MCFD2, MCOLN1, MDH1, MED1, MED6, MEDAG, MEF2A, MEF2B, MEF2D, MEMO1, MEOX2, METAP2, MFN1, MFSD1, MIB2, MINDY3, MIPOL1, MISO1, MLIP, MLYCD, MMP10, MMRN1,
MORF4L1, MPDU1, MPZ, MRPL1, MRPL39, MRPS10, MRPS15, MRPS31, MS4A6A, MSTO1, MT-CYB, MTFR1L, MTIF2, MTTP, MXD3, MYBPC3, MYEF2, MYL2, MYL3, MYL6, MYL7, MYL9, MYLK, MYOC, MYOCD,
MYOF, MYOT, MYZAP, NAA15, NACA, NAP1L3, NCKIPSD, NCOA1, NDOR1, NDRG1, NDRG4, NDST1, NDUFA11, NDUFA2, NDUFA6, NDUFB3, NDUFB5, NDUFC1, NEBL, NFIC, NFXL1, NKX2-5, NLRP10, NME6, NMRK2,
NNT, NOB1, NOD1, NOTCH1, NOTCH4, NOX4, NPEPL1, NPR3, NR1H3, NR3C2, NR4A1, NR4A3, NRDC, NREP, NRN1, NRXN3, NSDHL, NSUN3, NT5C1A, NUB1, NUDC, NXPE3, OBSCN, OBSL1, ORMDL2,
OSTF1, OTOGL, OXCT1, P2RX3, P2RY13, P2RY2, P4HA3, PALLD, PAM, PAQR9, PARP6, PAXBP1, PCK1, PCOLCE, PCYOX1, PDE1A, PDE1C, PDE3A, PDE4D, PDE4DIP, PDGFD, PDHB, PDIA3, PDLIM1, PDLIM3,
PDLIM5, PDLIM7, PDSS1, PDZD11, PEA15, PER1, PFKFB2, PGAP6, PGD, PGM2, PGR, PHF10, PHLDB2, PITPNM2, PLA2G15, PLA2G2F, PLA2G4E, PLCD1, PLCE1, PLCG1, PLEKHA8, PLIN5, PLOD2, PLTP, PLXDC1,
PNPLA8, PODXL, POFUT1, POGK, POGLUT2, POLA2, POLI, POLR2E, POLR2M, POMP, PPA1, PPARG, PPFIA2, PPFIA4, PPP1CA, PPP1R12B, PPP1R14A, PPP1R1A, PPP1R1C, PPP1R2, PPP2CB, PPP2R5D, PPP3CC, PPP4R3A, PRICKLE3,
PRKAA2, PRKG2, PRKRA, PROCR, PROM1, PRPS1, PRRC1, PRXL2A, PSMC6, PSMD11, PSMD3, PTAFR, PTGIS, PTGS2, PTPA, PTPN14, PTPN20, PTPRG, PTX3, PUM1, PXDNL, PYDC1, PYGO1, QPCT, RAB11A,
RAB6A, RABL3, RADIL, RAMP2, RANBP1, RASAL2, RASD2, RBP1, RCAN1, RCAN3, RCOR3, RGL3, RHAG, RILPL1, RIPK1, RIPK2, RIPK3, RLIG1, RORA, RPA1, RPL37, RPL39, RPL3L, RPL5, RPS27,
RRAS2, RUVBL1, RXRG, RYR2, S100A1, S100A4, S100PBP, S1PR1, SAMD1, SAMD4B, SAMD9, SAP30L, SARAF, SCAPER, SCARF1, SCD5, SCFD1, SCFD2, SCN1B, SCN2B, SCN5A, SCN7A, SCPEP1, SDHA, SEC23IP,
SECISBP2L, SELE, SELENBP1, SELENOP, SEPTIN5, SERPINA12, SERPING1, SFRP1, SGCA, SGCE, SH3BGR, SHROOM3, SHROOM4, SIRT6, SKIL, SLBP, SLC10A7, SLC12A9, SLC13A4, SLC14A1, SLC16A1, SLC16A11, SLC17A8, SLC24A1, SLC25A12,
SLC25A3, SLC27A4, SLC29A2, SLC2A11, SLC30A5, SLC40A1, SLC4A3, SLC4A4, SLC4A7, SLC5A1, SLC8A1, SLC9A1, SLMAP, SMAD7, SMCO1, SMOC2, SMTN, SMYD1, SNN, SNTA1, SNX25, SOD2, SORBS2, SOX5, SPATS2L,
SPHAR, SPOP, SPRY4, SPTAN1, SSBP3-AS1, SSR2, STOML1, STOML2, STON1, STUB1, STX5, STYX, SULT1C4, SUMO2, SUMO3, SUPT3H, SYNE1, SYNE2, SYNPO2L, SYT15, TACC2, TAFAZZIN, TAGLN, TBC1D8, TBC1D8B,
TBXA2R, TCEAL3, TCEANC, TCERG1, TCTN1, TDRKH, TEAD4, TECRL, TF, TFF3, TGDS, TGM2, THAP6, THBS1, THBS4, THEM5, TIMM8B, TIMP4, TJP2, TLL1, TMC3, TMEM126B, TMEM143, TMEM182, TMEM204,
TNFAIP1, TNFAIP2, TNFAIP8, TNFRSF25, TNNC1, TNNI3, TNNT2, TNS1, TOM1, TOMM40L, TP53INP2, TPM1, TRAPPC2L, TRDMT1, TRIAP1, TRIM55, TRIM63, TRMT1L, TRPV4, TRRAP, TSC2, TSC22D3, TTN, TUFM, TWF2,
TWSG1, TXNDC17, TXNRD2, TYW3, UBAC1, UBE2B, UBE2D2, UBE2D3, UBE2G1, UBE2G2, UBR1, UBR5, UBXN7, UCKL1, UFD1, UGT2B4, UNC45A, UNC45B, UNC50, UPF1, UPF2, UQCR10, UQCRQ, USP16, UVRAG,
VAPB, VCAM1, VCAN, VCL, VEGFA, VIM, VIPR2, VIRMA, VKORC1, VLDLR, VPS35L, VPS41, VPS4A, VWF, WASHC4, WDR26, WDR41, WDR6, WDR72, XIAP, XIRP1, XIRP2, XRCC5, XRCC6, YIPF5,
YWHAE, YWHAG, ZBTB16, ZC3H15, ZCCHC9, ZFP28, ZKSCAN4, ZMYM1, ZNF211, ZNF366, ZNF415, ZNF419, ZNF425, ZNF436, ZNF438, ZNF528, ZNF540, ZNF580, ZNF641, ZNF644, ZNF71, ZNF841, ZNF880, ZRANB1, ZSCAN31,
ZUP1
